Set: MP_ABNORMAL_CELL_CYCLE_CHECKPOINT_FUNCTION
Species: Mus musculus
Database: MSigDB 2026.2.Mm, Mammalian Phenotype Ontology
Description: anomaly in the amount of time spent at the points in the cell cycle (end of G1 phase, end of G2 phase, and during metaphase) which prevent the cell from progressing to the next phase when conditions are unfavorable
Exact source: MP:0004045

Members (61):
- Atm (ataxia telangiectasia mutated)
- Bub1 (BUB1, mitotic checkpoint serine/threonine kinase)
- Bub1b (BUB1B, mitotic checkpoint serine/threonine kinase)
- Bub3 (BUB3 mitotic checkpoint protein)
- Cacybp (calcyclin binding protein)
- Cdc25a (cell division cycle 25A)
- Cdkn1a (cyclin dependent kinase inhibitor 1A)
- Cdx2 (caudal type homeobox 2)
- Chek1 (checkpoint kinase 1)
- Chek2 (checkpoint kinase 2)
- Chmp2b (charged multivesicular body protein 2B)
- Col1a1 (collagen, type I, alpha 1)
- Cul4a (cullin 4A)
- Ercc6l (excision repair cross-complementing rodent repair deficiency complementation group 6 like)
- Fancc (Fanconi anemia, complementation group C)
- Gcn1 (GCN1 activator of EIF2AK4)
- Grn (granulin)
- Hmgn1 (high mobility group nucleosomal binding domain 1)
- Hus1 (HUS1 checkpoint clamp component)
- Ift122 (intraflagellar transport 122)
- Kif18a (kinesin family member 18A)
- Lmna (lamin A)
- Mad1l1 (MAD1 mitotic arrest deficient 1-like 1)
- Mad2l1 (MAD2 mitotic arrest deficient-like 1)
- Mafb (MAF bZIP transcription factor B)
- Mbd4 (methyl-CpG binding domain protein 4)
- Mdm2 (MDM2 proto-oncogene)
- Mre11a (MRE11A homolog A, double strand break repair nuclease)
- Mrpl22 (mitochondrial ribosomal protein L22)
- Mrpl3 (mitochondrial ribosomal protein L3)
- Mrpl44 (mitochondrial ribosomal protein L44)
- Mrps18c (mitochondrial ribosomal protein S18C)
- Mrps22 (mitochondrial ribosomal protein S22)
- Nbn (nibrin)
- Parp1 (poly (ADP-ribose) polymerase family, member 1)
- Parp2 (poly (ADP-ribose) polymerase family, member 2)
- Plk3 (polo like kinase 3)
- Ppp5c (protein phosphatase 5, catalytic subunit)
- Psme3 (proteaseome (prosome, macropain) activator subunit 3 (PA28 gamma, Ki))
- Ptpn6 (protein tyrosine phosphatase, non-receptor type 6)
- Pttg1 (pituitary tumor-transforming gene 1)
- Rae1 (ribonucleic acid export 1)
- Rasa3 (RAS p21 protein activator 3)
- Rb1 (RB transcriptional corepressor 1)
- Rnf168 (ring finger protein 168)
- Setd7 (SET domain containing (lysine methyltransferase) 7)
- Sin3b (transcriptional regulator, SIN3B (yeast))
- Sirt1 (sirtuin 1)
- Smc1a (structural maintenance of chromosomes 1A)
- Syf2 (SYF2 homolog, RNA splicing factor (S. cerevisiae))
- Tardbp (TAR DNA binding protein)
- Trem2 (triggering receptor expressed on myeloid cells 2)
- Trp53 (transformation related protein 53)
- Trp53bp1 (transformation related protein 53 binding protein 1)
- Trp53bp2 (transformation related protein 53 binding protein 2)
- Tspyl2 (TSPY-like 2)
- Uimc1 (ubiquitin interaction motif containing 1)
- Vcp (valosin containing protein)
- Vsx2 (visual system homeobox 2)
- Wdr62 (WD repeat domain 62)
- Wee1 (WEE 1 homolog 1 (S. pombe))
